microRNA set: response to cobalt ion
Species: Homo sapiens
Database: miEAA, miRPathDB GO Biological process mature

microRNAs (2):
hsa-miR-34a-5p, hsa-miR-582-5p
